# Short-Rib Thoracic Dysplasia 16 with or without Polydactyly

Organism: Rattus norvegicus
Source: Rat Genome Database disease ontology annotations
Evidence codes: ISO sequence orthology

Genes annotated directly (1):
- Ift52 (intraflagellar transport 52): ISO from OMIM; ISO from ClinVar PMID:25741868

Identifier: DOID:9006222
Synonyms: IFT52-RELATED CONDITION; SRTD16
Parent terms: is a asphyxiating thoracic dystrophy
